# PMC7659024-Supplemental Table 2.xlsx-Sheet1-GSE53845 Up

Organism: Homo sapiens
Source: Enrichr library Rummagene signatures
Set type: gene sets mined from supplementary tables of open-access papers
Resource: https://rummagene.com/

Labelled up (151):
ABCC3, ACAP1, ADAMTS5, AGAP2, AIM2, AK4, AK4P3, ALDH1A3, AMPD1, ANK1, ANO1, ARL4C, ASPN, ATP1B2, ATP8B4, B3GNT3, BCHE, BFSP2, BID, BNC1, CALB2, CALML4, CD2, CD27, CD6,
CD70, CD8B, CD8B2, CDH2, CLDN14, CLEC2D, COL14A1, COL17A1, COL18A1, COL8A2, CR2, CTSE, CXCL5, CXCL6, CXCR3, DBN1, DPYSL4, DST, DUSP10, DUSP2, EDN2, EFCAB11, EFNB3, EML4, ENTPD1,
EPHA3, F2RL2, FAM169A, FASLG, FGF18, FGF7, GABPB1, GLT8D2, GNL3, GPNMB, GPR171, GPR183, GPX7, HAS2, ICOS, IGF1, IKZF2, ITGA2, ITGA7, ITGA9, ITM2C, KCNN3, KLK8, KRT17, LCN2,
LGI2, LIMD2, LTBP1, LXN, LY96, LYPD1, MMP10, MS4A2, MTTP, MXRA8, MYBPC2, MYCN, MYH2, MYOM1, MZB1, NELL2, NFKBIE, NHERF1, NTF3, OSBPL3, PAX9, PDCD1, PDLIM3, PFKP, PHLDA1,
PHLDA3, PIEZO2, PIM2, PLA2G7, PLN, PLVAP, PTGER1, PTGS1, PTPRCAP, RAB3IL1, RAMP1, RARRES1, RBM38, RCAN2, REEP2, RGS1, ROR2, S100A2, SCARA3, SCRG1, SDC1, SDS, SERPINB3, SERPINB4, SH2D1A,
SH2D2A, SIX1, SLAMF1, SLC39A6, SMAD3, SOCS1, SOX2, SPINK5, SPSB1, STAG3, STEAP1, STEAP1B, STEAP4, STMN3, STYK1, SYT12, TDP1, TGFBI, THBS2, TIMP1, TNC, TSPAN1, TSPAN5, XBP1, ZDHHC13,
ZFHX2

Study: PMC7659024, GSE53845
